Organism: Homo sapiens
Source: miEAA, miRPathDB GO Biological process mature

microRNAs (1):
- hsa-miR-21-5p

microRNA set: negative regulation of isotype switching to IgE isotypes
